GO term: mitotic nuclear division
Species: Gallus gallus
Database: Gene Ontology annotations
Description: A mitotic cell cycle process comprising the steps by which the nucleus of a eukaryotic cell divides; the process involves condensation of chromosomal DNA into a highly compacted form. Canonically, mitosis produces two daughter nuclei whose chromosome complement is identical to that of the mother cell.
Identifier: GO:0140014
Synonyms: mitosis
Parent terms: is a nuclear division; is a mitotic cell cycle process
Child terms with annotated genes: mitotic sister chromatid segregation (96); mitotic centrosome separation (4); exit from mitosis (6); mitotic nuclear membrane organization (2)
Aspect: biological process
Evidence codes: IBA biological aspect of ancestor; IEA electronic annotation

Genes annotated directly (2):
- KLHDC8B (kelch domain containing 8B): involved in, IBA; IEA
- USP16 (ubiquitin specific peptidase 16): involved in, IEA

Further genes annotated to more specific terms (105):
- A0A8V0ZUU8
- A0A8V1AD62
- AAAS (aladin WD repeat nucleoporin)
- ABRAXAS1 (abraxas 1, BRCA1 A complex subunit)
- ABRAXAS2 (abraxas 2, BRISC complex subunit)
- AKAP8 (A-kinase anchor protein 8-like)
- AKAP8L (A-kinase anchoring protein 8 like)
- ANKLE2 (ankyrin repeat and LEM domain containing 2)
- ARHGEF10 (Rho guanine nucleotide exchange factor 10)
- AURKB (aurora kinase B)
- BCCIP (BRCA2 and CDKN1A interacting protein)
- BECN1 (beclin 1)
- BROX (BRO1 domain and CAAX motif containing)
- CCDC61 (coiled-coil domain containing 61)
- CCDC66 (coiled-coil domain containing 66)
- CDC23 (cell division cycle 23)
- CDCA8
- CDCA9 (cell division cycle associated 9)
- CDT1 (chromatin licensing and DNA replication factor 1)
- CENPC (centromere protein C)
- CENPE (centromere protein E)
- CENPI (centromere protein I)
- CEP192 (centrosomal protein 192)
- CHAMP1 (chromosome alignment maintaining phosphoprotein 1)
- CHMP1B (charged multivesicular body protein 1B)
- CHMP2A (charged multivesicular body protein 2A)
- CHMP2B (charged multivesicular body protein 2B)
- CHMP3 (charged multivesicular body protein 3)
- CHMP4B (charged multivesicular body protein 4B)
- CHMP4C (charged multivesicular body protein 4C)
- CHMP5 (charged multivesicular body protein 5)
- CHMP7 (charged multivesicular body protein 7)
- CLASP2 (cytoplasmic linker associated protein 2)
- CTDP1 (CTD phosphatase subunit 1)
- CUL3 (cullin 3)
- DCTN2 (dynactin subunit 2)
- DIS3L2 (DIS3 like 3'-5' exoribonuclease 2)
- EML3 (EMAP like 3)
- ESPL1 (extra spindle pole bodies like 1, separase)
- H3-3B (H3.3 variant histone B)
- INO80 (INO80 complex subunit)
- KIF11 (kinesin family member 11)
- KIF14 (kinesin family member 14)
- KIF18A (kinesin family member 18A)
- KIF18B (kinesin family member 18B)
- KIF20B (kinesin family member 20B)
- KIF23 (kinesin family member 23)
- KIF2A (kinesin heavy chain member 2A)
- KIF4B (kinesin family member 4B)
- KLHL22 (kelch like family member 22)
- KNSTRN (kinetochore-localized astrin/SPAG5 binding protein)
- KNTC1 (kinetochore associated 1)
- LOC101747338 (PHD finger protein 13-like)
- LOC107057197 (borealin-like)
- LOC121107213 (borealin)
- LOC121107214 (borealin)
- LOC429032 (rac GTPase-activating protein 1-like)
- LSM14A (LSM14A, mRNA processing body assembly factor)
- MAP10 (microtubule associated protein 10)
- MAPRE1 (microtubule associated protein RP/EB family member 1)
- MIS12 (MIS12, kinetochore complex component)
- MZT1 (mitotic spindle organizing protein 1)
- NCAPD2 (non-SMC condensin I complex subunit D2)
- NCAPD3 (non-SMC condensin II complex subunit D3)
- NCAPG (non-SMC condensin I complex subunit G)
- NCAPG2 (non-SMC condensin II complex subunit G2)
- NCAPH (non-SMC condensin I complex subunit H)
- NCAPH2 (non-SMC condensin II complex subunit H2)
- NDC80 (NDC80, kinetochore complex component)
- NDE1 (nudE neurodevelopment protein 1)
- NDEL1 (nudE neurodevelopment protein 1 like 1)
- NSL1 (NSL1, MIS12 kinetochore complex component)
- NUDC (nuclear distribution C, dynein complex regulator)
- NUF2 (NUF2, NDC80 kinetochore complex component)
- NUP62CL (nucleoporin 62 C-terminal like)
- NUSAP1 (nucleolar and spindle associated protein 1)
- PHF13 (PHD finger protein 13)
- PIBF1 (progesterone immunomodulatory binding factor 1)
- PINX1 (PIN2 (TERF1) interacting telomerase inhibitor 1)
- PLK1 (polo like kinase 1)
- PPP2R2D (protein phosphatase 2 regulatory subunit Bdelta)
- PRC1 (protein regulator of cytokinesis 1)
- PRICKLE1 (prickle planar cell polarity protein 1)
- RAB11A (RAB11A, member RAS oncogene family)
- RACGAP1 (Rac GTPase activating protein 1)
- RAN (RAN, member RAS oncogene family)
- RRS1 (ribosome biogenesis regulator homolog)
- SEH1L (SEH1 like nucleoporin)
- SKA3 (spindle and kinetochore associated complex subunit 3)
- SMC2 (structural maintenance of chromosomes 2)
- SMC3 (structural maintenance of chromosomes 3)
- SMC4 (structural maintenance of chromosomes 4)
- SPAST (spastin)
- SPDL1 (spindle apparatus coiled-coil protein 1)
- SPICE1 (spindle and centriole associated protein 1)
- STAG2 (stromal antigen 2)
- TEX14 (testis expressed 14, intercellular bridge forming factor)
- TPX2 (TPX2, microtubule nucleation factor)
- TTK (TTK protein kinase)
- UHRF1 (ubiquitin like with PHD and ring finger domains 1)
- VPS4A (vacuolar protein sorting 4 homolog A)
- VPS4B (vacuolar protein sorting 4 homolog B)
- WRAP73 (WD repeat containing, antisense to TP73)
- ZNF207 (zinc finger protein 207)
- ZW10 (zw10 kinetochore protein)
